Organism: Danio rerio
Source: ZFIN single-gene phenotypes, by affected structure or process
Aspect: biological process

Genes whose perturbation gives this phenotype (1):
- aqp1a.1 (aquaporin 1 (Colton blood group) a, tandem duplicate 1): (decreased process quality) WT + MO1-aqp1a.1 ZDB-PUB-151218-1

Phenotype: carbon dioxide transport
The directed movement of carbon dioxide (CO2) into, out of or within a cell, or between cells, by means of some agent such as a transporter or pore.
Identifier: GO:0015670
Parent terms: is a gas transport; is a one-carbon compound transport
